Gene list: concave
Species: Homo sapiens
Database: Harmonizome dataset GeneRIF Biological Term Annotations
Set type: biological term
Association: gene-biological term associations from literature-supported statements describing functions of genes
Measurement: association by literature curation

Genes (18):
- RUNX2 (RUNX family transcription factor 2)
- ARL1 (ARF like GTPase 1)
- ANP32B (acidic nuclear phosphoprotein 32 family member B)
- HMGB1 (high mobility group box 1)
- CR2 (complement C3d receptor 2)
- ARFIP2 (ARF interacting protein 2)
- C3 (complement C3)
- COL10A1 (collagen type X alpha 1 chain)
- GP1BA (glycoprotein Ib platelet subunit alpha)
- EGFR (epidermal growth factor receptor)
- VDR (vitamin D receptor)
- PSMD10 (proteasome 26S subunit, non-ATPase 10)
- ACE2 (angiotensin converting enzyme 2)
- TGFB1 (transforming growth factor beta 1)
- TP53 (tumor protein p53)
- BIN1 (bridging integrator 1)
- FGF2 (fibroblast growth factor 2)
- FIS1 (fission, mitochondrial 1)
